SLC26A7 (Homo sapiens): relations recorded in curated interaction databases

SLC26A7 interacts with HNF1A (BIND) [PMID 14988562].